Methemoglobinemia, Alpha-Globin Type
Rattus norvegicus, Rat Genome Database disease ontology annotations

Identifier: DOID:9001201
Synonyms: ERYTHREMIA, ALPHA-GLOBIN TYPE; methemoglobinemia, alpha type
Parent terms: is a methemoglobinemia
Evidence codes: ISO sequence orthology

Genes annotated directly (1):
- Hba-a1 (hemoglobin alpha, adult chain 1): ISO from OMIM; ISO from ClinVar PMID:10477710
